# solitary median maxillary central incisor

Organism: Danio rerio
Source: Alliance of Genome Resources disease annotations
Evidence codes: IEA electronic annotation

A tooth disease characterized by single deciduous and parmanent maxillary central incisor that may be isolated or occur with a range of other systemic anomalies that has material basis in heterozygous mutation in SHH on chromosome 7q36.3.

Associated genes (2):
- shha (sonic hedgehog signaling molecule a): implicated via orthology, IEA based on SHH (Hsa)
- shhb (sonic hedgehog signaling molecule b): implicated via orthology, IEA based on SHH (Hsa)

Identifier: DOID:0111380
Synonyms: fused incisors; single central maxillary incisor; single median maxillary central incisor; single upper central incisor; SMMCI; SMMCI syndrome
Parent terms: is a autosomal dominant disease; is a anodontia
